CDC42SE2
Homo sapiens, miEAA, miRTarBase mature

microRNAs (21):
hsa-miR-4641, hsa-miR-4690-3p, hsa-miR-421, hsa-miR-545-3p, hsa-miR-885-3p, hsa-miR-5680, hsa-miR-203a-3p, hsa-miR-424-5p, hsa-miR-15a-5p, hsa-miR-4524b-5p, hsa-miR-16-5p, hsa-miR-15b-5p, hsa-miR-646, hsa-miR-195-5p, hsa-miR-6838-5p, hsa-miR-497-5p, hsa-miR-107, hsa-miR-103a-3p, hsa-miR-5685, hsa-miR-503-5p, hsa-miR-4524a-5p
